Organism: Mus musculus
Source: Enrichr library ChEA 2022
Set type: target genes near binding peaks of a transcription factor in ChIP experiments
Resource: https://maayanlab.cloud/chea3/

Genes (3109):
Zranb3, Abhd4, Tnks, Rtraf, Nfkbil1, Tmem65, Traf5, E4f1, Klhl25, Slc3a2, Bfsp2, Clptm1, Pigt, Rhbdd1, Baiap2, Slc37a1, Znfx1, Slc26a2, Diaph2, Suco, Fadd, Nf2, Cep152, Actr1a, Lrrc8d,
Slc1a4, Trappc6a, Pyroxd1, Hnrnpk, Sec62, Ap1ar, Tle3, Tmub2, Gbp6, Tmem60, Tubg1, Sh3glb1, Msh6, Usp2, Skp2, Hspa5, Polg, Ndufa10, Pten, Afmid, Sin3a, Tm2d3, Eif5a, Tfeb, Rfwd3,
Vps8, Srfbp1, Zc3h15, U2surp, Ndc1, Odc1, Kif20b, Cxcr6, Nfyb, Ankrd13c, Arv1, Neu1, Tmem192, Samd4b, Hadha, Efcab14, Kctd2, Rock1, Zranb1, Atp8a1, Spaca6, Cr1l, Txnl4b, Herpud2, Aspm,
Rrp1, Gpatch2, Ttc17, Rpl22, Abcf1, Xpo6, Nedd1, Armc10, Kdm7a, Polr2a, Gpbp1, Ccar1, Fbxw7, Nfat5, Mcrip1, Cyth4, Lemd2, Ostf1, Rassf3, Rps28, Dedd2, Nup54, Vmac, Stk38l, Bag1,
Acad9, Calcrl, Crtc1, Unc45a, Cdca7l, Map4k2, Kti12, Mtmr4, Rnf11, Hbp1, Rgs2, Cib1, Zc3h6, Zc3h10, Get4, Phospho1, Anapc4, Snu13, Tceal1, Gimap5, Trnau1ap, Coq10b, Hnrnpul2, Thg1l, Taf3,
Emilin1, Dcaf1, Cyc1, Inip, Rbsn, Hivep1, Ulk1, Ust, Ap3m2, Ccdc126, Nemf, Pdia6, Ldlrap1, Nsun2, Atg9a, Tcof1, Chmp4b, Daglb, Efcab11, Rai1, Map2k2, Lrrc8a, Abhd2, Tcf7, Dclre1b,
Scamp2, Rrs1, Galk2, Tfb2m, Ddx39b, Arid1b, Ttll13, Cd72, Ube2s, Pccb, Prkcsh, E2f7, Atp2a3, Mrps17, Mcmbp, Lef1, Nfu1, Grap2, Desi2, Arhgef4, Mapkbp1, Rnf24, Helq, Rpl6, Tmem39a,
Xpnpep3, Numa1, Itprip, Slc25a37, Srsf5, Eif4a3, Gcc1, Nckap5l, Zcchc3, Tmem131, Galnt4, Ablim1, Paxbp1, Utrn, H2bc3, Pip5k1a, Lmnb1, Ring1, Elmo1, Ogdh, Npc1, Card11, Sac3d1, Pim1, Nit2,
Tmco6, Cisd3, Smim12, Trim68, Baz1b, Fancc, Pacs1, Rgcc, Clcn3, Kctd6, Pex7, Pou2f1, Bap1, Rnf220, Taok1, Dram1, Nemp2, Ppp6r1, Hdac10, Fbxo31, Polg2, Txndc11, Ctnnb1, Gch1, Etv5,
Pik3cd, Gnas, Ttc32, Lrif1, Pgap1, Caprin1, Tmem170b, Cux1, Fancl, Leng8, Midn, Hspa9, Mynn, Tuba1a, Traf1, Tcaim, Ddx23, Rab23, Wdr36, Eif2b1, Trmt10c, Mafg, Vrk1, Thop1, Nab1,
Cpsf6, Med7, Plekha1, Stx1a, Far1, Tbc1d1, Wdr75, Ncor1, Smndc1, Hsph1, Rbm42, Ppdpf, Ddx5, Ssr3, Laptm5, Smc2, Gcc2, Stap1, Ncbp3, Paqr4, Tex261, Eif4a1, Abhd16a, Kmt2d, Arid4a,
Ube2g1, Sec24a, Ell, Rrn3, Kras, Camsap1, Wdr4, Tnfrsf19, Rgl2, Mrgpre, Rps18, Dipk2a, Dhdds, Rbm4b, Aff3, Hipk1, Psmc2, Rfc2, Tgfbrap1, Exoc6b, Rara, Map3k9, Ccnd2, Ubr4, Kdm2b,
Atg16l1, Fbxo34, Atf4, Pnpla8, Mtmr14, Vps4b, Cd5, Churc1, Micos13, Prkd2, Aasdhppt, Nbeal1, Usp3, Tpst2, Hdgfl2, Mindy1, Rasal1, Pcbp2, Sdad1, Pars2, Ewsr1, Adcy3, Dusp5, Asb8, Tmem147,
Lyrm7, Wac, Rnps1, Psmd12, Pdhb, Arhgap1, Pja1, Ythdf2, Tinf2, Mical1, Zfand2a, Eef1d, Fem1c, Dcaf7, Plag1, Ppib, Cage1, Eef1g, Klf4, Usp19, Gdi2, Tra2b, Ireb2, Josd1, Mlf2,
Nek1, Mllt3, Helz, Sec22b, Setd7, Nufip2, Kif9, Psma5, Cyb5d2, Ski, Pnrc2, Mtrf1l, Vim, Rad51c, Traf2, Prrg2, Ap3m1, Tbc1d2, Ect2, Mtrex, Spink2, Sf3b2, Rbbp5, Zc3h11a, Mark4,
Avpi1, Tbc1d22b, Bach2, Hnrnpa2b1, Rfc3, Cd37, Rer1, Milr1, Nkrf, Syt11, Esyt2, Birc6, Atpaf2, Tuft1, Me2, Klhdc4, Ccp110, Cox20, Slc35b2, Rassf2, Ess2, Dyrk1b, Rnf114, Ppig, Kmt2a,
Trim37, Bcl6, Trim35, Nkiras2, Eeig1, Bod1, Sel1l, Smap1, Rbm15, Ift172, Map4, Bcl10, Rnf167, Vopp1, Mrps27, Ssbp4, Bicd2, Timm10, Oard1, Poc5, Sys1, Slc17a7, Tmem198, Rnf43, Sgf29,
Setd1a, Grb2, Ubash3a, Ino80, Mta2, Vps72, Srgn, Mapkapk3, Otub1, Kdm5a, Knl1, Rps27, Tut1, Nifk, Pak2, Ciao3, Ywhaz, Mettl17, Mrpl1, Dohh, Rasa2, Tspan14, Snx5, Plk4, Traf3ip3,
B4galt1, Lsm12, Ccdc12, Npm2, Nek7, Myl12b, Selenop, Etv3, Xrcc3, C1galt1, Ccdc186, Cct8, Zcchc7, Yaf2, Rps6, Ogfod2, Pxmp4, Cfap20, Slc2a1, Atp13a2, Gpbp1l1, Eif4g2, Ruvbl2, Rpl36, Rcc2,
Bspry, Ccdc28a, Bet1, Fau, Zmym2, Herc4, Tmem165, Psmb3, Pnn, Prkcb, Ap2m1, Pdxk, Mtf2, Cluh, Hsd17b12, Fbxo30, Serinc1, Scaper, Coro1c, Mageb3, Tstd2, Top2a, Ripor2, Kif2c, Rpl30,
Maea, Eif1, Klf13, Sntb1, Smim10l1, Ywhag, Mrpl35, Rpl27, Trmt10a, Ankrd37, Dock8, Aatf, Cbfb, Acap2, Bola1, Lsm10, Myl12a, Fndc3b, Rbm6, Dnajc27, Atp6v1c1, Sidt2, Dus2, Rack1, Nup205,
Ppm1k, Eml5, Fam98a, Eif2a, Srsf6, St8sia4, Enoph1, Mfsd8, Actr3, Nhp2, Ppp2r3a, Etv6, Commd1, Nat10, Pnpla2, Tedc1, Cd52, Mgat4a, Rab8a, Kpnb1, Ift70b, Cplane2, Snrpf, Prkacb, Zfp62,
Atp6v1g2, Slc39a6, Rev1, Slc35b1, Gtf2ird2, Pcf11, Rnf2, Usp1, Sec14l1, Arhgef1, Nsfl1c, Mcph1, Zbtb8os, Prkcq, Drg1, Tnip1, Rtel1, Stk4, Cd160, Rev3l, Tsga10, B3gat3, Pde7a, Appl2, Psen2,
Commd3, Yy1, Srrm1, Pgs1, Cabin1, Ilrun, Vps35l, Rpl13a, Stam2, Gmfg, Sgsm2, Coq5, Mmaa, Ube2f, Txnip, Clptm1l, Slc5a6, Tmem183a, Chfr, Arhgdib, Bbc3, Vcpip1, Surf1, Mbd2, Arid3b,
Tacc1, Hspbp1, Tmem123, Brd2, Taf13, Kctd5, Cd6, Lsm6, Dnajc19, Ctcf, Slc25a14, Bsdc1, H4c8, Eya2, Ccnb1, Cndp2, Slc20a2, Eif4h, Btd, Gtf2f2, Arih1, Fam120c, Tbpl1, Sult2b1, Stk39,
Dap3, Ppp1r13l, Dhrs7b, Mks1, Cul5, Rundc1, Dynll1, Fus, Brd4, Creb3, Arpc3, Ppil1, Mrps26, Zmym1, Sec63, Hnrnpa3, Abtb1, Nsg2, Lgals7, Ift52, Atf2, Dpy19l3, Nsmce1, Klhl21, Setx,
Fam117b, Clk4, Wdr20, Tbc1d10a, Ckap2l, Cnpy3, Pced1b, Ptges3, Hmgcr, Mpzl3, Coq8b, Aup1, Chordc1, Uvssa, Spop, Kdm5b, Ankrd55, Amacr, Fxr2, Ngdn, Riox1, Cep295nl, Spo11, Sh3bp5l, Pdap1,
Nap1l4, Hspa13, Srm, Psmc4, Lcmt2, Dnaja1, Hmg20b, Ube2d3, Ric8b, Btbd6, Tor1aip1, Slc26a6, Ube2v1, Ttc5, Btbd1, Hsbp1, Chka, Cyp2u1, Tigit, Eaf2, Psmd5, Otud5, Rnf44, Psmd8, Kidins220,
Itpkc, Rbx1, Phf1, Ccdc77, Daxx, Zfyve26, Nr4a3, Uty, Mpz, Lsm8, Srsf1, Stk40, Snapc2, Ppp1cc, B3gnt2, Mrpl11, Treml2, Rhog, Cpsf1, Ppp6r2, Aldh7a1, Ndufa2, Asb3, Ctla4, Ankrd11,
Ppp3cc, Poli, Per1, Ulk4, Mrpl44, Ddx20, Ublcp1, Wdr47, Epo, Alcam, Faim, Yrdc, Ppp3ca, Lcmt1, Nup133, Hacd3, Aagab, Nemp1, Grin2d, Pacsin2, Tut7, Dlgap4, Ndufs6, Atr, Washc3,
Ccdc40, Hdac4, Yipf4, Strn, Cmas, Osbp, Tbl3, Acot8, Mex3c, Hdac5, Mbip, Abcf2, Opa3, Agpat3, Sec24b, Urgcp, Napg, Epg5, Phpt1, Akt2, Kif11, Pdss1, Lysmd1, Clcn2, N4bp2l2,
Adrm1, Akap13, Arl8a, Adck1, Fbxo33, Tdrp, Rprd2, Ppcs, Itsn2, Nif3l1, Cep19, Ankhd1, Lrp6, Trappc10, Mthfd1l, Tmem70, Clcn4, Nt5dc1, Mrm1, Cacfd1, Plekhb1, Vasp, Shisa5, Rbm17, Nck1,
Xpo7, Asxl1, Mycbp2, Slc12a7, Rnpepl1, Gtf3c1, Stat1, Tgif1, Rbm15b, Pip5k1b, Stxbp4, Rpl22l1, Usp10, Ppp1r16b, Nfkbid, Nf1, Ormdl3, Trappc9, Prr11, Patj, Hook2, Tbc1d23, Mllt11, Arid5b, Dgkz,
Mettl3, Frmd4b, Jakmip1, Lyset, Cyb5r3, Fbxo32, M6pr, Evl, Neb, Cdk19, Arl4a, Abcb9, P2ry12, Ap1g1, Nup50, Slc6a6, Tiam2, Ascl4, Glud1, Usp30, Cuedc2, Ccdc34, Nfe2l2, Ppp3r1, Pkn2,
Pop5, Cipc, Rfx3, Hivep2, Glrx, Npm1, Dusp11, Limd1, Gstt2, Ercc1, Dennd1a, Pym1, Atp11c, Rwdd1, Pip4k2b, Strada, Nufip1, Tdp1, Gorab, Mllt6, Cyld, Ubn2, Yme1l1, Irak2, Rnf139,
Ipo4, Lasp1, Cep68, Dolk, Usp31, Ist1, Ddb2, Cd2bp2, Mccc1, Clasp2, Gipc1, Vcpkmt, Sphk2, Nelfa, Alg2, Cenpv, Parp4, Carm1, Slc35b3, Tasor, Eif2b4, Rif1, Uspl1, Klf7, Egr2,
Ing1, Morf4l2, Ptp4a2, Trmo, Thoc1, Eml4, Ece1, Gpn3, Ube2j2, Med1, Ercc6l2, Gpr180, Tlk1, Frmd6, Smarcd2, Rasa3, Pfdn6, Zfp3, Dnajb2, Sos1, Map3k8, Mcat, Srsf7, Cenpu, Acacb,
Wipf1, Saraf, Tex14, Cdc37l1, Ube2q1, Nop53, Ddx49, Pfkfb3, Cog7, Tuba1b, Snrpa, Sgms1, Bcl2, Nudt18, Spg7, Dazap1, Natd1, Birc3, Klf10, Sart1, Ptpn11, Hinfp, Copg2, Prpsap2, Tmem50b,
Eif3g, Arc, Myc, Ammecr1l, Zfp36l2, Mast2, Hsdl1, Tent5a, Mettl27, Reep4, Eps15l1, Snrpe, Rassf1, Ier5, Apbb3, Jund, Arl2, Nog, Sp4, Mef2d, Rplp0, Iqgap1, Ralgapa1, Kif20a, Cnot1, Ndufaf8,
Flywch1, Nrbp1, Ccr7, Mrtfa, Dpy19l1, Fbxo48, H2bc18, Taf6, Nxf1, Sharpin, Il2rb, Rps27a, Myo1d, Anapc7, Socs1, Pgrmc2, Cpd, Tmx2, Leprotl1, Stxbp3, Eef2kmt, Rasgef1b, Slc44a2, Afp, Nsl1,
Wdr89, Cuta, Irf2bp2, Foxo1, Cdip1, Uchl3, Spred2, Sft2d1, Gbe1, Gpr132, Mcm5, Etnk1, Trim44, Sipa1l1, Llph, Mthfs, Rapgef6, Lrrc51, Ubald2, Noc3l, Ubxn7, Spata2, Fbxo8, Dctn6, Smim11,
Siral2, Selplg, Exosc10, Ajm1, Tmem203, Pabpn1, Spns1, Stat5b, Cul1, Pfkfb4, Dync2li1, Sdhb, Angel1, Pprc1, Cnot10, Tnfaip1, Ubb, Usp48, Nipa1, Pde4a, Tnfrsf12a, Sfxn4, Ube2o, Rbl2, Arap2,
Vps37b, Atl1, Cdc42ep3, Dmxl1, Btg3, Pphln1, Ddx54, Cd101, Copz1, Rpa2, Ccnt2, Mdc1, Gpkow, Rnaseh2a, Cdca3, Haus3, Ccnk, Pigp, Ipo11, Prpf4b, Pld3, Tmem42, Dgat1, Parp11, Nampt,
Prpf18, Gtpbp4, Dolpp1, Ppp1r10, Rnf181, Stxbp5, Hmga1, Cenpe, Kbtbd8, Hdgf, Arhgef3, Plod3, Tmpo, Shisa7, Cdv3, Tspyl1, Pdcd11, Tti1, Glrx2, Cox6c, Suv39h2, Tbck, Nol11, Map3k2, Spsb1,
Sclt1, Tox4, Kctd12, Chmp2b, Tbc1d10b, Cdkl3, Chtop, Pdlim4, Ppp4c, Ccser2, Exoc2, Rps20, Pon2, Cdh23, Rnf126, Mims1, Rps6ka1, Rps21, Tcp1, Arrdc3, Nr3c1, Nudt6, Sit1, Dhx35, Eif3f,
Psmd9, Inca1, Elac2, Anp32e, Tmem141, Zwilch, Rpl17, Cacybp, Ccdc125, Dctn4, Irf2, Pex13, Cited2, Lmbrd1, Cc2d1b, Maco1, Nudt2, Rpap1, Zfp36l1, Prkch, Cmss1, Ctsb, Map4k1, Cnot6l, Relch,
Ggct, Erbin, Pmpca, Osbpl8, Esrra, Irf9, Ppfia1, Csnk1g2, Trim41, Exoc7, Bend3, Oaz2, Ypel3, Ezr, Cog3, R3hcc1l, Sp1, Celf1, Lyar, Dmac1, Psmg2, Ddx6, Exosc1, Tmsb4x, Fbxo47,
Bloc1s5, Ubr3, Tshz1, Seh1l, Ppat, Il16, Chd6, Ganab, Smarcb1, Helb, Khdrbs1, Btbd2, Pole4, Kat7, Lims1, Eed, Manbal, Mrps23, Usp15, Dus3l, Smco4, Nars2, Nagk, Arih2, Btla,
Ccnc, Tpr, Myo18a, Tmco1, Gclc, Sart3, Ccar2, Mzf1, Ifnar1, Phrf1, Rap2a, Trim33, Stx12, Zmynd8, Bub3, Srd5a3, Arrb2, Hacd2, Anp32b, F2r, Nacc1, P4hb, Mlh1, Fbxl12, Pold4,
Adgra2, Tsc22d4, Ndufb7, Chac2, Serbp1, Iqgap2, Clic4, Morf4l1, Kremen1, Mapkap1, Crtam, Sacs, Nol9, Kif15, Med13, Agtrap, Pnrc1, Tecr, Vps26c, Dpf2, Pcgf1, Galt, Dtwd2, Dhrs11, Snx3,
Coq2, Wdfy2, Slfn5, Tmem80, Wdr90, Krcc1, Magi3, Daam1, Ufsp1, Mrpl38, Ufc1, Tbl2, Tnrc6b, Fam72a, Ltb, Tbc1d32, Abhd12, Dcp2, Tcf25, Tesk2, Chd1, Eml3, Slc19a2, Ccng2, Peak1,
Pex12, Gpr108, Armc7, Acy1, Nbn, Hnrnpd, Lrrc61, Dhx9, Rnf111, Clec2d, Ccdc191, Ddx24, Hes6, Mrpl23, Serinc3, Il9r, Mapk1, Atp8b4, Tbc1d13, Babam2, Cdkn2aip, Utp11, Smad2, Spata32, Ncln,
Rpl29, Kcna3, Tom1, Ndufs7, Rad52, Prcc, Shld1, Myl6b, Kbtbd4, Snx11, Golga7, Mpv17l2, Plekhg2, H4c3, Senp7, Mtor, Ints11, Vdac2, Gan, Zbp1, Klhl11, Zeb1, Txk, Eif3c, Dap,
Kcnn4, Sec11a, Ermp1, Crybg1, Irf1, Mthfr, Hfe, Arpc5, Axin1, Cic, Fam187b, Eid2b, Pak1ip1, Rnf125, Fam117a, Polm, Psmd6, Foxn3, Pafah1b1, Ppp1r15a, Cdk5rap2, Ndufaf3, Zxdc, Dzank1, Pdia3,
Hint3, Arl16, Smim8, Mbnl1, Rnf121, Mpc2, Rbm4, Arl4c, Gbp2, Slc30a6, Smad7, Kif5b, Mto1, Hnrnpf, Sec61a1, Tatdn2, Slc35g1, Sp100, Itpr1, Dguok, Sik3, Nfe2l1, Nrf1, Uimc1, Cop1, Fmnl3,
Exoc5, Pum1, Rab3a, Ndufb11, Evi5l, Smim13, Ly96, Vamp4, Arhgap33, Zranb2, Cd47, Rpl36al, Dnajc7, Smarca5, Smad5, Fkbp7, Ptpn22, Ndufv1, F2rl3, Rcc1l, Casp3, Zbtb10, Plcg1, Ilf3, Dhx15,
Fyn, Hint1, Themis, Mindy2, Cldn7, Cbx7, Slc47a1, Coq8a, Atp1b3, Phc2, Lsm14b, Zfr2, B2m, Fgf18, Abhd5, Gpr19, Mbd4, Rreb1, Tardbp, Akt1, Usp5, Ubald1, Ripor3, Wdr33, Map3k11,
Cirbp, Nolc1, Fam76b, Chek1, Aldh18a1, Fdft1, Emb, Nol12, Tef, Pnpla7, Plin3, Brk1, Sema4f, Trub2, H3c6, Wbp1, Slc30a9, Gfpt1, Fbxl15, Lrpprc, Puf60, Ly9, Ankrd40, Maged2, Dvl2,
Kbtbd2, Rbm25, Plekho2, Ndrg2, Ccnl2, Brd9, Tsc22d3, Fanca, Nol6, Stard3nl, Grk2, Rab6a, Tes, Senp1, Prf1, Polr3k, Sfr1, Ltbp4, Sesn3, Ptpn4, Rab12, Rprd1a, Thap12, Zer1, Psma6,
Fsip1, Creb1, Ska3, Sdf4, Ubxn6, Rnf31, Ppp1cb, Sidt1, Brpf1, Spag5, Arid1a, C2cd5, Rbm33, Skil, Scly, Thumpd1, Psat1, Coa4, Narf, Phf3, Tesk1, Ccdc124, Wdr13, Rmdn1, Rab4b,
Tpp2, Pskh1, Psmf1, Itpr2, Tex30, Itk, Tmem116, Ubxn2b, Inpp1, Ciart, Nr4a2, Carns1, Rad51b, Ankrd46, Pard6b, Rhof, Pan3, Pcna, Tmem92, Dusp1, Gna13, Fasn, Sacm1l, Irf4, Trafd1,
Rnf34, Zc3hc1, Rabl3, Ddit3, Usp40, Uqcc5, Dnajb1, Pitpna, Ppie, Nipa2, Vgll4, Rapgef1, Mbnl2, Rictor, Mon1b, Haus6, Pmf1, Yipf5, Tmem245, Nup153, Urb2, Rita1, Haus2, Shoc2, Mga,
Atp6v0a1, Scarb2, Kdm4a, Zbtb12, Slc45a3, Naa38, Cyb5a, Cbln3, Slc35b4, Clpp, Ppp1r12a, Clcc1, Samm50, Aff4, Vta1, Klf3, Usp6nl, Gtpbp1, Mecr, Srrm2, Herc6, Apbb1ip, Hif1a, Manea, Btg1,
Med16, Usp22, Khdc4, Mdh2, Dusp2, Ccdc142, Hook3, Trim8, Dyrk1a, Smpd4, Cdca4, Trpm1, Acp2, Mfsd12, Asb13, Ppm1g, Rpp21, St6gal1, Inpp5f, Slc39a10, Rgs3, Arhgap11a, Srp19, Cox7a2, Hspb6,
Add3, Smyd3, Alg12, Purb, Retreg2, Timm10b, Lclat1, Supv3l1, Dcaf10, Nfia, Adat1, Orai1, Snf8, Fbxo38, Hexim2, Sh3bp1, Adamtsl5, Fam168a, Rab14, Trip11, Cox18, Ube4a, Fmc1, Dnah8, Ssbp2,
Foxp1, Tubgcp3, Oaz1, Hspa4, Fth1, Vps18, Ltn1, Pfkp, Amz2, Glcci1, Pura, Unkl, Suz12, Cant1, Srf, Fbxl19, Mvk, Rimbp3, Pknox1, Serf2, Gclm, Cast, Hoxa7, Numb, Tnfaip3,
Tubgcp4, Ralgps2, Rab3gap1, Rps3, Psmc6, Rp9, Hnrnph1, Ptch1, Mif4gd, Cfl1, Emp1, Tsnaxip1, Kmt2e, Fam240a, Urad, Pold2, Isg20l2, Bms1, Msh2, Rbm39, Inafm2, Abraxas2, Shpk, Trir, Dock4,
Srsf3, Smurf2, Thnsl1, Limk1, Coro1a, Cmtm6, Cspp1, Relt, Map2k1, Pom121, Pank2, Gzf1, Naa10, Zfr, Jarid2, Camkmt, Ppp2r1a, Chmp2a, Zmynd11, Mmd, Crip2, Sh2b1, Idh3g, Rpl15, Slc20a1,
Mrpl10, Rpl18a, Pwwp2a, Cd3d, Ing4, Fam193b, Rmnd5b, Limd2, Ckap4, Rpl3, Rgl1, Uros, Wwox, Msh5, Kdm8, Bzw1, Cdca5, Dmap1, Psph, Cse1l, Rassf5, Tnfaip8l2, Cops3, Aen, Psmb4,
Necap2, Ocel1, Acap3, Slc1a5, Ip6k1, Phgdh, Usp39, Cdyl, Atg2a, Asah1, Cxcr5, Rhbdd2, Pgap2, Gse1, Ppil4, Prdm9, Psmd7, Asb6, Aktip, Tigd2, Akt1s1, Atp2c1, Ubap2, Ncapd3, Arl15,
Fam241a, Nanos1, Snx15, Fbxo7, Zdhhc21, Xpo1, Cd3e, Pde8a, Golga1, Rheb, Arrb1, Bdp1, Cct3, Pxk, Pms2, Camsap2, Srsf2, Rcor1, Grsf1, Dcaf8, Prep, Psmc3ip, Sec23a, Dcps, Ttc21a,
Ikbke, Rffl, Mfng, Hnrnpa0, Relb, Il10rb, Stk32c, Pnp, Hace1, Selenok, Ppp6c, Klrc1, Gtf3c6, Per2, Srebf2, Mnt, Ubac2, Chst10, Prkx, Aplf, Mcm4, Paqr7, Lrrc8c, Pou2af1, Egln2,
Topors, Stag1, Egr3, Hdac7, Zzz3, Eef1a1, Ppa2, Meaf6, Ucp2, Cox8a, Rsf1, Acp5, Msantd4, Kansl1, Slf2, Tcerg1, Spast, Plekho1, Pcnx4, Pou6f1, Qser1, Arl5b, Cnpy2, Tomm40, Trpv2,
Cfap97d2, Celsr1, Tmem218, Rab5c, Tmem9b, Psd4, Kmt5c, Crlf2, Ip6k2, Htatsf1, Hsd17b11, Gata3, Pdia4, Dnajb6, Vti1b, Dntt, Dars2, Fnip1, Ogt, Cs, Lsm11, Prpf38b, Mob4, Abca3, Eif4a2,
Cfap97, Sec11c, Ppp1ca, Tubb2a, Cbr4, Spa17, Fkbp2, Rhot1, Ncoa3, Kdm3a, Asph, Dmac2l, Noct, Chd7, Dyrk2, Csnk2a1, Pate2, Arf4, Chmp1b, Reps1, Tssc4, Rpp25l, Ppp2r5c, Rpp14, Magohb,
Endod1, Ap3d1, Batf, Tor1a, Cdk13, Ncoa5, Zc3h14, Senp2, Ubxn4, Prr13, Cops4, Wapl, Abhd11, Gtf2b, Cdk11b, Glce, Rptor, Papss1, Zhx1, Edrf1, Rab4a, Tcf7l2, Birc5, Mrpl45, Mmp17,
Pik3ip1, Fbxo42, Dcun1d5, Pde4d, Stim1, Amdhd2, Cenpa, Timmdc1, Arl6ip1, Gon7, Slbp, Nrros, Map3k1, Mtmr2, E2f4, Cep55, Tmem59, Bicdl1, Kmt2c, Ccdc15, Erlin2, Ythdf3, Zbtb6, Megf9, Commd5,
Adcy7, Grap, Alkbh5, Ccdc47, Rasip1, Ift81, Agbl3, Ptgr2, Ccni, Adar, Mllt10, Psmc3, Card6, Alg3, Npm3, Crebzf, Amn1, Usp47, Nuf2, Tsfm, Eeig2, Kif16b, Tnrc6c, Dis3, Thap1,
Zap70, Zbtb5, Pdp1, Sbk2, Mettl14, Gm2a, Fancd2, Nucb1, Slain2, Sugp1, Zfp1, Matr3, Ranbp9, Sdf2l1, Tmem120b, Dnajc12, Mxd4, Med29, Bbx, Cog2, Rad9a, Tbrg4, Polb, Kbtbd7, Hypk,
Bclaf1, Cdk10, Lsm5, Ergic1, Mcm8, Ints1, Pdcd6, Ppp2r3c, Kat14, Senp6, Herc2, Mrpl30, Grk5, Bmp7, Tdrkh, Wdr83os, Fam53b, Smyd1, Ezh2, Smdt1, Creg1, Snd1, Ywhab, Ndufs8, Slco2b1,
Phf12, Crtc2, Gstk1, Bcl11b, Eps8, Tmem8b, Ptges2, Cntrob, Fbxo5, Opn3, Stag3, Snrpc, Gtf2h4, Golga4, Qtrt2, Rb1cc1, Cdc42se1, Hemgn, Tbc1d31, Slc25a23, Cxcr4, Mark2, Trib2, Psmb7, Prrc2a,
Mdm2, Lta, Cthrc1, Nrbf2, Dnajc30, Lrig2, Dusp19, Pdcd4, Mdn1, Gmeb2, Tmem41b, Traf7, Thada, Lin54, Ddhd1, Bola2, Nfx1, Lsm2, Fam174a, Trim27, Scrib, Samhd1, Ptbp3, Msra, Gnpat,
Sipa1, Cxxc1, Hscb, Rbbp6, Mcm3ap, Sh2d2a, Nin, Arhgap19, Emsy, Rragc, Gpd2, Aggf1, Kpna1, Hspbap1, B4galnt1, Mterf4, Rad23b, Wdr37, Cdc5l, Pxylp1, Sft2d2, Ccdc9, Tecpr2, Ctso, Use1,
Rpl10a, Usp16, Klhl17, Usf1, Tmem62, Foxk2, Rab19, Cyth2, Hps3, Pgam1, Eri1, Zc3h4, Atf7ip, Fam204a, Dnajb9, Rnf145, Cabcoco1, Aip, Smg9, Dhx33, Setdb2, Kdm4b, Scaf8, Atat1, Gprasp3,
Sertad2, Egf, Bcl7a, Wdr5b, Gatad2a, Syngr4, Stradb, Taf10, Cenpp, Fam161b, Ppp1r9b, Capzb, Atp2b1, Fip1l1, Sephs1, Hsd17b7, Vps53, Pik3r1, Rflna, Dnaaf19, Npc2, Abce1, Hmg20a, Lrrc40, Cacul1,
Panx1, Riox2, Tnip2, Rabggtb, Runx1, Adk, Fam8a1, Arid2, Cmip, Ldb1, Azi2, Eif2ak3, Slc25a25, Rep15, Papolg, Wbp11, Khnyn, Tcea1, H3c7, H2ac18, Exoc4, Nfkb1, Usp38, Sack1d, Prcp,
Dact3, Morc3, Sp3, Cdkn1b, Nfkbib, Pde12, Ccdc166, Dip2a, Snrnp35, Gtf2i, Tars2, Slc15a4, Kif18a, Jak1, Iqsec1, Guk1, E2f1, Ncoa2, Cyfip2, Alg14, Rpl27a, Dcaf13, Zcchc8, Mkrn2, Tesc,
Camk4, Knstrn, Myb, Nup210, Fam53a, Pdcd1lg2, Ulk2, St7l, Irs2, Tcta, Nsmce4a, Ssh2, Rab11b, Hpgds, Ttc1, Pdzd8, Mus81, Jkamp, Lemd3, Cpne1, Tnks2, Cd28, Wdhd1, Mapk8, Naaa,
Sft2d3, Ppp1r3f, Pias4, Plekha3, Arhgap31, Vps13c, Lck, Rad21, Ing2, Pcid2, Tacc2, Tm2d1, Acox3, Dctn3, Kcnab3, Arid5a, Mnat1, Tle4, Klhl42, Atg101, Ldlrad1, Cbx5, Trnt1, Arid3a, Fxr1,
Rnf5, Lipe, Pdlim5, Usp42, Agbl5, Pik3c2a, Tbp, Exoc6, Mfn2, Gemin6, Zkscan8, Dnpep, Dcph1, Atf5, Rnf7, Slc16a13, Zdhhc5, Asf1a, Osbpl11, Nkg7, Tnpo1, Jmy, Cox14, Gar1, Glul,
Ddost, Kcnmb4, Pdlim1, Rab2a, Snrnp70, Pigm, Casp8, Slc25a33, Tbc1d22a, Ubn1, Efnb2, Pkm, Srr, Ccdc69, Gpr107, Tmem222, Tob2, Map3k7, Spcs3, Lmbr1, Adgre5, Vps13b, Wdpcp, Cep83, Nedd9,
Safb, Ccdc74a, Tm9sf3, Emc7, Oser1, Il7r, Drg2, Heca, Ncald, Hddc2, Atp6v0c, Gosr2, Rinl, Phf13, Gga1, Alyref, Cdkl2, Sec24c, Taco1, Bhlhe40, Med25, Sinhcaf, Fubp1, Coa6, Ppp4r3a,
Stt3b, Kpna3, Nr1h2, Nedd4, Caskin2, Adipoq, Trim59, Pi4k2a, Usp36, Akirin2, Ubxn8, Nubp2, Fkbp5, Pde4b, Dcaf17, Dusp10, Exoc1, Gdap2, Ndufs2, Tax1bp1, Atxn7l3, Tent5b, Atg16l2, Unk, Polr3e,
Bcat2, Rps7, Epsti1, Cep128, Tpra1, Mtmr6, C1qtnf6, Ranbp10, Gtf2a1, Ctnnbl1, Nfyc, Mylip, Tdrd3, Spice1, Cst7, Rwdd2b, Rgs9, Ddx3x, Ran, Znhit3, Myef2, Nfic, Trrap, Setd2, Nmt2,
Prkce, Tspan32, Ppp2r5e, Cars2, Top3a, Cnot7, Wdr6, Camk2d, Psmd11, Slc35a1, Hyou1, Cnot3, Rnf4, Adgrl2, Sema4a, Tfip11, Las1l, Pstk, Ndufv2, Ctse, Nlrc3, Gbp4, Fut8, Ndufb5, Lta4h,
Mthfd1, Id2, Usp21, Ift80, Zbtb2, Snw1, Wasf2, Tial1, Rusc1, Ift27, Slain1, Pgam5, Fzr1, Katnal2, Sltm, Hspa8, Ndufa13, Akap11, Rasal3, Mtln, Dhfr, Mcl1, Scml4, Abhd10, Ggps1,
Nfkbia, Junb, Mettl4, Cdc14a, Wdr73, Stt3a, Klhl24, Ccdc62, Pnpla6, Mrgbp, Rbm19, Pacs2, Ngly1, Ercc6, Impdh1, Srgap2, Sorbs1, Smarca2, Extl3, Ncoa4, Hnrnpr, Hnrnpab, Polr2k, Znrf3, Banf1,
Ambra1, Zbtb22, Vcp, Homer1, Mknk2, Kcmf1, Sdccag8, Tasor2, Smurf1, Arhgap26, Tia1, Polr3g, Eefsec, Hemk1, Eif3m, Tra2a, Colgalt1, Ccsap, B3galt4, Rpl37, Rsbn1, Tiam1, Aco2, Gtse1, Hnrnpc,
Adap1, Uchl5, Amd1, Ccnl1, Tut4, Arl5c, Cnp, Prmt1, Dnajc5, Dennd1c, Aak1, Epc2, Sgk1, Cdkn2d, Hip1, Tmsb10, Cep70, Xpc, Jmjd8, Grk4, Rps19, Nipal3, Nkd1, Gsn, Il10ra,
Tmem177, Fkbp1a, Tspan13, Tmem106b, Map2k7, Sike1, Il2ra, Mad2l1, Tbx6, Sptlc2, Fbxo46, Arl6ip5, Dph3, Bcs1l, Max, Tmem40, Cdc26, Sec31a, Sertad1, Tmco4, Safb2, Adnp, Arl3, Wdr82, Zscan21,
Riok3, Sdf2, Rps23, Cdk2ap2, Fbxo28, Taf4b, Dpp8, Trap1, Kifc2, Usf3, Clcn6, G3bp2, H2bc21, Cxxc5, Malt1, Calm2, Qpct, Atl3, Btrc, Fbxl17, Atp1b1, Cd2, Exosc6, Ube2v2, Mbd6,
Trpm7, Got1, Rab5b, Fam185a, Tagap, Fndc7, Prickle1, Ccdc181, Mex3b, B3galnt2, Mob3a, Slc7a1, Rfx1, Prpf3, Lbh, Atg12, Cpeb3, Npas4, Nsd3, Taf1, Lrrc58, Calr, Mtfp1, Csde1, Tle5,
Klhl20, Sirt7, Rabif, Rnf169, Arf6, Glg1, Cep85, Mis18bp1, Nme1, Usb1, Nudcd3, Gmfb, Slc30a1, Rad50, Stra6, Taf1b, Pja2, Dhodh, Rbm38, Katna1, Psmd13, Bcas2, Susd6, Sass6, Mrpl2,
Sub1, Foxo3, Dnajc16, Zmynd19, Pim3, Slc25a36, Ercc3, Ap5b1, Ppp1r16a, Plcxd2, Ikzf3, Spata17, Csf2ra, Aanat, Mtap, Pde4dip, Jun, Pink1, Frat2, Dido1, Tmx4, Pbx4, Szrd1, Ltv1, Focad,
Minpp1, Hap1, Klhdc10, Cdk12, Gsk3a, C2cd3, Slamf6, Zmat5, Nsd1, Ss18, Vkorc1l1, Actr6, Utp3, Parp12, Slk, Wdr91, Mmachc, Ciz1, Rnf19b, Btbd19, Brca2, Ptpre, Ube2i, Rc3h2, Dcp1b,
Usp7, Brca1, Tnrc6a, Bard1, Cmc2, Jmjd6, Cep63, Gfm2, Sde2, Iqcc, Txndc16, Pfkl, Rel, Tmem260, Ipmk, Ano6, Gpr68, Ddx50, Mettl16, Itsn1, Gnl1, Tmem87b, Hjurp, Banp, Ppp2r2d,
Ubxn1, Gtf3c5, Sh2b3, Neurl2, Mgat1, Mogat1, Ripk1, Adgrg5, Hikeshi, Gmppb, Sarm1, Bace1, Gbp3, Atf7, Dyrk3, Galnt12, Kyat1, Ap2b1, Ube2k, E2f5, Prpf19, Ccdc71l, Lin7b, Nsd2, Slc38a10, Arpc1a,
Cmc1, Smad4, Ppa1, Slamf1, Kat6a, Tonsl, Pigg, Hsp90aa1, Nrip1, Ube2g2, Ptpn1, Egln1, Rgs14, Slc31a1, Gatb, Adpgk, Chchd3, Btaf1, Kif1b, Nudt9, Dot1l, Tmem167b, Ddx60, Rybp, Tab1,
Mtmr9, Atad3a, Dxo, Rps29, Kctd10, Osbpl9, Cltc, Usp33, Aars2, Hsp90ab1, Cap1, Swsap1, Tefm, Zbtb11, Chmp7, Maoa, Macf1, Slc35e1, Sirt4, Prelid2, Lias, Ciao2a, Cenpn, Ccdc174, Fastkd2,
Mtfmt, Spdyaos, Psma3, Oxsr1, Tspo, Cabyr, Nop2, Sap130, Tm2d2, Mef2a, Osgepl1, Tcf3, Tmem209, Efl1, Cep131, Edem1, Notch2, Dgcr8, Ralgapb, Nabp1, Asf1b, Usp12, Ptma, Nfkbiz, Abhd15,
Lrrc59, Rpp38, Esyt1, Elf1, Wasf1, Utp20, Rpusd2, Gpr146, Spty2d1, Tle1, Hmgn1, Pank3, Cmtr2, Dusp4, Derl1, Taf9, Esco1, Timm50, Saal1, Ap2a1, Ube2m, Atl2, Tuba1c, Mybl1, St3gal1,
Cdkn3, Cdkn2c, Got2, Nusap1, Tbc1d7, Sugct, Cul3, Mier3, Pik3ap1, Arhgap35, Tmem41a, Dock10, Tubb4b, Rpl28, G3bp1, Ranbp3, Dnajb5, Nudc, Hexim1, Itfg2, Apbb2, Ccdc138, Tgfb1, Ttc4, Atp23,
Glyctk, Zcchc14, Rasa1, Calm3, Ythdf1, Eif3e, Krr1, Tmem59l, Smad3, Klf16, Ipo13, Cdk6, Hint2, Enpp1, Mkks, Aspscr1, Setd4, Dync1h1, Rfx5, Elovl5, Tbc1d15, Lrrc1, Acot2, Zbtb21, Tent5c,
Gimap7, Smim19, Med9, Mvb12a, Xrcc6, Mcoln3, Arhgap45, Casp8ap2, Smg1, Wdr45b, Hes1, Clasp1, Rbis, Ube2b, Cpsf7, P4ha1, Ssbp1, Rexo1, Pgbd5, Slc25a30, Sugt1, Fdx2, Rnpc3, Eef1akmt1, Rpia,
Mbd3, Nadk, Rasgrp4, Cd96, Mbtps1, Rab5a, Scyl2, Rplp2, Coq10a, Slc7a5, Fam120b, Lrrfip1, Hnrnpul1, Sepsecs, Sla, Pex2, Clk1, Nudcd2, Pan2, Saysd1, Jrk, Cdkn1a, Rab40c, Noc4l, Nr2c2, Gtf2e2,
Cfap410, Tgds, Pithd1, Ptk2, Luc7l, Thrap3, Mob1b, Zfc3h1, Flvcr1, Birc2, Ankrd42, Crem, Ikbkb, Tmem38b, Topbp1, Sp9, Gtf2f1, Gga3, Sat1, Crocc, Ywhaq, Rasgrp1, Kpna4, Tbc1d14, Pdxdc1,
Zfand5, Golga3, Cd27, Slc25a3, Imp3, Herc1, Dhx8, Nt5dc3, Ctnna3, Zswim6, Clint1, Acyp1, Paip2b, Psmc1, Stk36, Uqcrb, Cry1, Chrac1, Mier1, Maml3, Hltf, Rabl6, Ufm1, Traf3, Zfand6,
Ndst2, Gng5, Trmt2a, Camta1, Aco1, Pdrg1, Hnrnpa1, Bora, Immt, Borcs5, Mgat5, Crot, Stard4, Rcbtb1, Nol10, Ggnbp2, Akirin1, Slc25a28, Polr3a, Zw10, Larp4, Acadm, Tbx21, Mbd1, Pcm1, Clspn,
Specc1, Csnk1a1, Tomm40l, Cdc14b, Adamts6, Syf2, Rab5if, Tfrc, Slc30a5, Ppp2cb, Wasl, Btg2, Cenpi, Atxn7l2, Galnt11, Slc25a42, Rad9b, Neto2, Map2k4, Nomo1, Lrp10, Actr2, Scand1, Tmem107, Tsc22d2,
Laptm4a, Slc9d1, Qtman, Czib, Cntrl, Rgs10, Pramel12, Zdhhc12, Slc16a5, Cdyl2, Epb41l2, Rab11fip2, Cnot4, Atp6v0d1, Armc1, Rnf26, Ift46, Dnajc10, Twnk, Guf1, Lrch1, Sh2d3c, Bud13, Dusp28, Hk2,
Polr2j, Cnbp, Top2b, Ccdc171, Elavl1, Bcl2l11, Mdm4, Gak, Aldh3a2, Tfdp1, Atp11b, Isy1, Klf2, Fgfr1op2, Agps, Coa7, Emc10, Rnf141, Miga2, Cyb5r4, Tanc1, Slc38a2, Zscan12, Zbtb24, Ccr4,
Lbr, Prkag2, Nfs1, Cdc45, Cbll1, Fra10ac1, Kctd7, Ppp1r8, Gls, Kif18b, Secisbp2, Ccdc97, Top3b, Vps50, Tnik, Phf23, Kif3c, Kmt5b, Canx, Manf, Uqcrc1, Map3k3, Med6, Ppm1e, Rap1a,
Atox1, Upf3a, Rbm5, Nr4a1, Nmt1, Arsb, Ppwd1, Usp49, Rnf19a, Abi1, Derl2, Pik3r5, Tespa1, Cybc1, Tdg, Usp37, Hmgb1, Pef1, Ptp4a1, Sf3a2, Top1, Nans, Shc1, Msmo1, Rad18,
Oscp1, Arf3, Ing3, Ccdc102a, Ash1l, Ankrd16, Sra1, Mtmr12, Rps2, Virma, Gpr183, Maz, Icam1, Ranbp2, Pgls, Tpm4, Tubd1, Elf2, Cenpo, Lnpep, Cdk5rap1, Rpl21, Ubxn2a, Gpx1, Sh3bp5,
Edem3, Wrnip1, Vps11, Xpo5

Gene list: HNF1A 27111144 ChIP-Seq CD8+TCells Mouse Blood Lymphoma
Study: PMID:27111144
